Organism: Homo sapiens
Source: Enrichr library Rare Diseases AutoRIF ARCHS4 Predictions
Set type: genes associated with a disease
Resource: https://amp.pharm.mssm.edu/geneshot/

Genes (200):
ACTN1, ACTN4, ADAM15, ADAM9, ADIPOR1, ADRM1, AKT1, AKT1S1, ALDOA, ANKRD52, ANXA11, AP1S1, AP2M1, APH1A, ATG9A, BAG6, BCL2L1, BCL9L, BLTP2, BLVRB, BSG, CALR, CAPN1, CAPN2, CAPNS1,
CARM1, CAV1, CCND1, CD151, CDC25B, CDC34, CENPB, CERS2, CHPF2, CIZ1, CLPTM1, COPG1, CORO1C, CRTAP, DAP, DHX34, DMTN, DNM2, DRAP1, ECE1, EHBP1L1, EHD2, EIF2AK1, EIF3B, EIF4G1,
ELF4, EPB42, ERF, FAM120A, FECH, FKBP1A, FKBP8, FLII, FLNA, FLOT1, FOSL1, FURIN, GALNT10, GANAB, GAPDH, GIPC1, GNAI2, GNB2, GRINA, GSK3A, GYPC, HBA2, HBB, HBM, HDGF,
HDLBP, HK1, HNRNPUL1, IFIT1B, IMPDH1, INF2, INTS1, IRAK1, ISY1-RAB43, ITGA3, ITGB1, KIFC1, KLF16, LASP1, LGALS1, LMNA, LRP10, LRRC59, MAP2K3, MBOAT7, MED25, MGAT4B, MICAL2, MYH9, MYO1C,
MYOF, NACC1, NELFB, NIBAN2, NOMO1, NUCB1, OSBP2, P4HB, PCNX3, PDLIM7, PFKP, PGD, PGLYRP1, PHC2, PHLDA2, PHOSPHO1, PIEZO1, PKM, PLAU, PLEK2, PLOD1, PLOD3, PLP2, PNPLA6, PPP6R1,
PRKACA, PRKCSH, PRRC2A, PSMD2, PTPA, PVR, PXN, PYGB, R3HDM4, RAB1B, RAB35, RAB5C, RAVER1, RBM38, RHOC, RNF10, RNH1, RPS6KA4, RXRA, S100A11, S100A16, SART1, SCAF1, SDF4, SEC61A1,
SENP3, SEPTIN9, SH3BP5L, SHC1, SLC10A3, SLC16A3, SLC1A5, SLC25A37, SLC25A39, SLC27A4, SLC39A7, SLC4A2, SMARCD2, SQSTM1, SRXN1, SURF4, SYDE1, SZRD1, TAGLN2, TAOK2, TFE3, TGFB1, TKT, TLN1, TMED9,
TMEM250, TMEM63B, TNFRSF12A, TNFRSF1A, TPD52L2, TPM4, TRAF7, TRAK2, TRAM2, TRIM25, TSPAN17, TSPO2, TXNRD1, U2AF2, UPF1, USP32, USP5, VARS1, VASP, WDR1, XPO6, XPO7, ZDHHC5, ZNF865, ZYX

Set: Diphosphoglycerate mutase deficiency of erythrocyte
